GO term: cellular response to vitamin K
Species: Macaca mulatta
Database: Gene Ontology annotations
Description: Any process that results in a change in state or activity of a cell (in terms of movement, secretion, enzyme production, gene expression, etc.) as a result of a vitamin K stimulus.
Identifier: GO:0071307
Parent terms: is a response to vitamin K; is a cellular response to vitamin; is a cellular response to ketone
Aspect: biological process
Evidence codes: IEA electronic annotation; ISS sequence or structural similarity

Genes annotated directly (2):
- GAS6 (growth arrest specific 6): involved in, IEA; ISS
- POSTN (periostin): involved in, IEA
